Arthrobacter sp. FB24: curated Gene Ontology annotations
Source: UniProt-GOA
Evidence codes: ISS sequence or structural similarity

L-tryptophan 2,3-dioxygenase activity (molecular function, GO:0004833)
- kynA (Tryptophan 2,3-dioxygenase): enables, ISS

heme binding (molecular function, GO:0020037)
- kynA: enables, ISS

L-tryptophan catabolic process (biological process, GO:0006569)
- kynA: involved in, ISS
